# PMC9733344-13195 2022 1127 MOESM22 ESM.xlsx-SYNGO Up Input List-Gene Hgnc Id

Organism: Homo sapiens
Source: Enrichr library Rummagene signatures
Set type: gene sets mined from supplementary tables of open-access papers
Resource: https://rummagene.com/

Labelled up (14):
- AGAP2 (ArfGAP with GTPase domain, ankyrin repeat and PH domain 2)
- BSN (bassoon presynaptic cytomatrix protein)
- CTSD (cathepsin D)
- EZR (ezrin)
- IQSEC1 (IQ motif and Sec7 domain ArfGEF 1)
- NEFM (neurofilament medium chain)
- PCLO (piccolo presynaptic cytomatrix protein)
- SHANK2 (SH3 and multiple ankyrin repeat domains 2)
- SHISA7 (shisa family member 7)
- SNCA (synuclein alpha)
- SRCIN1 (SRC kinase signaling inhibitor 1)
- SYNE1 (spectrin repeat containing nuclear envelope protein 1)
- TANC2 (tetratricopeptide repeat, ankyrin repeat and coiled-coil containing 2)
- TUFM (Tu translation elongation factor, mitochondrial)

Study: PMC9733344
